Disease: kyphomelic dysplasia
Species: Xenopus tropicalis
Database: Alliance of Genome Resources disease annotations
Description: A bone remodeling disease characterized by bowing of the limbs, primarily affecting the femurs that has material basis in homozygous mutation in the CCN2 gene on chromosome 6q23.
Identifier: DOID:0061155
Synonyms: congenital bowing with short bones; KMD; pseudocampomelia
Parent terms: is a autosomal recessive disease; is a bone remodeling disease; is a bone development disease; is a Multiple Abnormalities
Evidence codes: IEA electronic annotation

Associated genes (1):
- ccn2 (cellular communication network factor 2): implicated via orthology, IEA based on CCN2 (Hsa)
